complete androgen insensitivity syndrome
Homo sapiens, GenCC gene-disease validity submissions

Identifier: MONDO:0021023

Genes (1):
- AR (androgen receptor): supportive (x-linked, Orphanet) PMID:20301602
